Gene set: cell type cancer
Species: Homo sapiens
Database: Harmonizome dataset DISEASES Experimental Gene-Disease Association Evidence Scores
Description: A cancer that is classified by the type of cell from which it is derived. (Human Disease Ontology, DOID_0050687)
Set type: disease
Association: gene-disease associations by integrating evidence from experimental studies
Measurement: genetic association by data aggregation from genome-wide association and other genetic association studies

Genes (57):
CHRNA3, CDK10, HLA-DQA1, DBNDD1, KIF1B, SPATA33, PIGU, MTAP, TYR, SHANK2, MICA, FTO, APOM, TP63, BPTF, ARNT, TNFRSF6B, TERT, GRIK1, FLACC1, CENPBD1P, MX2, ATM, HLA-DQA2, NCOA6,
PHLDB1, TRIM27, CLPTM1L, EGFR, PARP1, SGK1, SLC45A2, MYH7B, GLB1, ANKRD11, KIF16B, CHST9, TNPO3, ZNF276, FANCA, SSBP2, CDKN2B, PLA2G6, DPEP1, SLC12A2, ANXA9, CFB, BPIFB1, CNBD2, BPIFA3,
EFCAB11, PTGER4, CPNE7, SMYD3, FGF12, CDKAL1, SLC8A1
